Relations of Homo sapiens SLC5A2 in curated interaction databases, through Pathway Commons

SLC5A2 interacts with ANLN (BioGRID) [PMID 31586073]; AQP2 (BioGRID) [PMID 28931009]; BIRC3 (BioGRID) [PMID 30948266]; GAPDHS (IntAct/BioGRID) [PMID 26186194, 28514442, 33961781]; RNF123 (BioGRID) [PMID 29676528]; TUBA3C (BioGRID) [PMID 33961781].